GO term: leucyl-tRNA aminoacylation
Species: Escherichia coli K-12
Database: Gene Ontology annotations
Description: The process of coupling leucine to leucyl-tRNA, catalyzed by leucyl-tRNA synthetase. The leucyl-tRNA synthetase is a class-I synthetase. The activated amino acid is transferred to the 2'-OH group of a leucine-accetping tRNA. The 2'-O-aminoacyl-tRNA will ultimately migrate to the 3' position via transesterification.
Identifier: GO:0006429
Parent terms: is a tRNA aminoacylation for protein translation
Aspect: biological process
Evidence codes: IBA biological aspect of ancestor; IDA direct assay; IEA electronic annotation

Genes annotated directly (1):
- leuS (leucine--tRNA ligase): acts upstream of or within, IDA PMID:10024478 | involved in, IEA; IBA
